# response to flavonoid

Organism: Mus musculus
Source: Gene Ontology annotations
Aspect: biological process
Evidence codes: IEA electronic annotation; ISO sequence orthology

Any process that results in a change in state or activity of a cell or an organism (in terms of movement, secretion, enzyme production, gene expression, etc.) as a result of a flavonoid stimulus.

Genes annotated directly (2):
- Dnm1l (dynamin 1-like): involved in, IEA
- Gatm (glycine amidinotransferase (L-arginine:glycine amidinotransferase)): involved in, ISO

Further genes annotated to more specific terms (2):
Higd2a, Ip6k2

Identifier: GO:1905395
Parent terms: is a response to oxygen-containing compound
Child terms with annotated genes: response to quercetin (1); cellular response to flavonoid (1)
